decreased organ/body region tumor incidence
Mus musculus (genes given as human orthologs), Harmonizome dataset MPO Gene-Phenotype Associations

less than the expected number of tumors originating in a specific body region or organ in a given population in a given time period (Mammalian Phenotype Ontology, MP_0010282)

Link: http://www.informatics.jax.org/searches/Phat.cgi?id=MP:0010282
Set type: phenotype
Association: gene-phenotype associations from phenotyping studies of knockout mice
Measurement: association by various assays depending on phenotype

Genes (7):
CAT, CCNG1, KRAS, MET, MYD88, TERT, TLR2
